# negative regulation of transcription by RNA polymerase II

Organism: Danio rerio
Source: Gene Ontology annotations
Aspect: biological process
Evidence codes: IBA biological aspect of ancestor; IDA direct assay; IEA electronic annotation; IMP mutant phenotype; ISS sequence or structural similarity; TAS traceable author statement

Any process that stops, prevents, or reduces the frequency, rate or extent of transcription mediated by RNA polymerase II.

Genes annotated directly (23):
- osr1 (odd-skipped related transcription factor 1): involved in, IMP PMID:17011543; IBA; IEA
- prdm12b (PR domain containing 12b): acts upstream of or within, IDA PMID:30813944
- vsx2 (visual system homeobox 2): acts upstream of or within, IDA PMID:19344499
- hoxa13b (homeobox A13b): acts upstream of or within, IDA PMID:19222565 | involved in, IEA
- smad2 (SMAD family member 2): acts upstream of or within, IMP PMID:17306248
- rarab (retinoic acid receptor, alpha b): involved in, IDA (has input ripply3) PMID:31091225; TAS (has input ripply3) PMID:31091225; IBA
- sox21a (SRY-box transcription factor 21a): acts upstream of or within, IMP PMID:15037315 | involved in, IDA PMID:15037315; IBA
- hdac1 (histone deacetylase 1): involved in, IMP (has input ripply3) PMID:31091225
- sox21b (SRY-box transcription factor 21b): involved in, ISS; IBA
- gatad2ab (GATA zinc finger domain containing 2Ab): involved in, IEA; IBA
- insm1b (INSM transcriptional repressor 1b): involved in, ISS; IBA
- hhex (hematopoietically expressed homeobox): involved in, IDA PMID:10531010
- her2 (hairy-related 2): involved in, IDA (has input dtx1) PMID:26714454; IMP (has input dtx1) PMID:26714454
- hoxa13a (homeobox A13a): acts upstream of or within, IDA PMID:19222565 | involved in, IEA
- her8a (hairy-related 8a): involved in, IDA (has input dtx1) PMID:26714454; IMP (has input dtx1) PMID:26714454; IBA
- foxh1 (forkhead box H1): acts upstream of or within, IDA PMID:17306248; IMP PMID:17306248; IDA PMID:26618989
- thraa (thyroid hormone receptor alpha a): involved in, IMP PMID:9447705; IBA
- insm1a (INSM transcriptional repressor 1a): involved in, IDA (has input mycb) PMID:30606747; IMP (has input mycb) PMID:30606747; ISS; IBA
- hexim1 (HEXIM P-TEFb complex subunit 1): involved in, IEA; IBA
- osr2 (odd-skipped related transciption factor 2): involved in, IMP PMID:17011543; IBA; IEA
- vrtn (vertebrae development associated): acts upstream of or within, IDA PMID:28928283
- mycb (MYC proto-oncogene, bHLH transcription factor b): involved in, IDA (has input lin28ab) PMID:30606747; IMP (has input lin28ab) PMID:30606747
- gatad2b (GATA zinc finger domain containing 2B): involved in, IEA; IBA

Genes annotated directly: involved in, IBA (101):
atxn1b atxn1l bcl6ab bcor bcorl1 bend3 bmi1a bmi1b brms1la brms1lb cabin1 dnmt3ba e4f1 eed ehmt1b fhl2b gata1b gata2a gata2b gata3 helt her4.3 her4.4 her8.2 hey1
hey2 heyl insm2 kank2 kcnip3a kmt5aa kmt5ab ldb1a ldb2a lmcd1 lrrfip1b mbd1a mbd1b mier1b mier2 mier3a mier3b mta1 mta2 mynn n4bp2l2 nr0b2a nr1d1 nr1d4a nr1h3
nr1h5 nr2f1a nr2f1b pcgf1 per1a per2 phf12b pparaa pparda raraa rarga rargb ripply1 ripply2 ripply3 sap130a sap130b si:ch211-155e24.3 si:ch73-299h12.6 si:dkeyp-2e4.2 skor1b sox14 sox19a sox19b sox1a
sox1b sox2 sox3 sox8a sox9a tbl1xr1a tbl1xr1b tgif2 thrb usp2a usp2b vdra vdrb wu:fd12e08 zbtb10 zbtb16a zbtb24 zbtb2b zbtb34 zbtb39 zfpm2a zgpat zmp:0000000926 znf1007 znf740a
znfl2a

Genes annotated directly: involved in, IBA; IEA (7):
- lyar (Ly1 antibody reactive homolog (mouse))
- ncor1 (nuclear receptor corepressor 1)
- ncor2 (nuclear receptor corepressor 2)
- nfx1 (nuclear transcription factor, X-box binding 1)
- nr2f6b (nuclear receptor subfamily 2, group F, member 6b)
- si:dkey-182i3.10 (si:dkey-182i3.10)
- wwp2 (WW domain containing E3 ubiquitin protein ligase 2)

Genes annotated directly: involved in, IEA (60):
- aebp1a (AE binding protein 1a)
- aebp1b (AE binding protein 1b)
- bcl6aa (BCL6 transcription repressor aa)
- cc2d1a (coiled-coil and C2 domain containing 1A)
- cc2d1b (coiled-coil and C2 domain containing 1B)
- cdc73 (cell division cycle 73, Paf1/RNA polymerase II complex component, homolog (S. cerevisiae))
- drap1 (DR1 associated protein 1)
- foxp1b (forkhead box P1b)
- foxp4 (forkhead box P4)
- hdac4 (histone deacetylase 4)
- hdac5 (histone deacetylase 5)
- hdac7a (histone deacetylase 7a)
- hic1 (HIC ZBTB transcriptional repressor 1)
- hoxd13a (homeobox D13a)
- irf2bp2b (interferon regulatory factor 2 binding protein 2b)
- irf4a (interferon regulatory factor 4a)
- kdm1a (lysine demethylase 1a)
- klf3 (KLF transcription factor 3)
- klf6a (KLF transcription factor 6a)
- mxd1 (MAX dimerization protein 1)
- prdm1b (PR domain containing 1b, with ZNF domain)
- prdm1c (PR domain containing 1c, with ZNF domain)
- prox1a (prospero homeobox 1a)
- purbb (purine-rich element binding protein Bb)
- rreb1a (ras responsive element binding protein 1a)
- rreb1b (ras responsive element binding protein 1b)
- sall1a (spalt-like transcription factor 1a)
- sall1b (spalt-like transcription factor 1b)
- sall3a (spalt-like transcription factor 3a)
- sall3b (spalt-like transcription factor 3b)
- si:cabz01021426.2 (si:cabz01021426.2)
- si:cabz01054394.5 (si:cabz01054394.5)
- si:cabz01069013.3 (si:cabz01069013.3)
- si:ch73-120g24.4 (si:ch73-120g24.4)
- si:ch73-144d13.4 (si:ch73-144d13.4)
- si:ch73-158p21.7 (si:ch73-158p21.7)
- si:ch73-266f23.4 (si:ch73-266f23.4)
- si:dkey-182i3.8 (si:dkey-182i3.8)
- si:dkey-77f5.8 (si:dkey-77f5.8)
- si:dkeyp-53d3.3 (si:dkeyp-53d3.3)
- sin3aa (SIN3 transcription regulator family member Aa)
- sin3ab (SIN3 transcription regulator family member Ab)
- spdef (SAM pointed domain containing ets transcription factor)
- wt1b (WT1 transcription factor b)
- wu:fa05b01 (wu:fa05b01)
- wu:fc30c06 (wu:fc30c06)
- wu:fe17e08 (wu:fe17e08)
- zbtb16b (zinc finger and BTB domain containing 16b)
- zbtb42 (zinc finger and BTB domain containing 42)
- zc3h4 (zinc finger CCCH-type containing 4)
- zc3h6 (zinc finger CCCH-type containing 6)
- zeb1a (zinc finger E-box binding homeobox 1a)
- zeb2a (zinc finger E-box binding homeobox 2a)
- zgc:171604 (zgc:171604)
- zgc:173624 (zgc:173624)
- zgc:174564 (zgc:174564)
- zgc:194215 (zgc:194215)
- znf281a (zinc finger protein 281a)
- znf281b (zinc finger protein 281b)
- znf569l (zinc finger protein 569, like)

Genes annotated directly: involved in, ISS (22):
loxl2b atf4a loxl2a phf14 hdac3 parp1 rnf2 impact uhrf1 e2f7 ccnd1 e2f8 paf1 smyd2b aurkb cops2 sap30l sirt2 smyd2a sars1 tcf21 cnot1

Further genes annotated to more specific terms (2):
- scaf4a (SR-related CTD-associated factor 4a)
- scaf4b (SR-related CTD-associated factor 4b)

Identifier: GO:0000122
Synonyms: down regulation of transcription from RNA polymerase II promoter; down-regulation of transcription from RNA polymerase II promoter; downregulation of transcription from RNA polymerase II promoter; inhibition of transcription from RNA polymerase II promoter; negative regulation of transcription from Pol II promoter; negative regulation of transcription from RNA polymerase II promoter
Parent terms: is a regulation of transcription by RNA polymerase II; is a negative regulation of DNA-templated transcription
Regulates: negatively regulates transcription by RNA polymerase II
Child terms with annotated genes: negative regulation of termination of RNA polymerase II transcription (2)
